Barrett's esophagus
Homo sapiens, Alliance of Genome Resources disease annotations

An esophageal disease characterized by a change of normal esophageal squamous epithelium to a columnar and intestinal-type epithelium.

Identifier: DOID:9206
Synonyms: Barrett's esophagus with esophagitis; Barrett's oesophagus; Barrett's Syndrome; Barrett's ulcer of esophagus; Barrett epithelium; Barrett esophagus
Parent terms: is a esophageal disease; is a Digestive System Abnormalities
Evidence codes: IAGP association of genotype and phenotype; IDA direct assay; IEA electronic annotation; IEP expression pattern

Associated genes (22):
- B3GAT2 (beta-1,3-glucuronyltransferase 2): implicated, IDA PMID:26545406
- BECN1 (beclin 1): marker, IEP PMID:22301112 | marker via orthology, IEA based on Becn1 (Rno)
- BMP4 (bone morphogenetic protein 4): marker via orthology, IEA based on Bmp4 (Rno) | marker, IEP PMID:17570215
- CDKN1A (cyclin dependent kinase inhibitor 1A): marker, IEP PMID:11753681
- CDX2 (caudal type homeobox 2): marker, IEP PMID:23011828
- FAS (Fas cell surface death receptor): marker, IEP PMID:10821489
- FOXP1 (forkhead box P1): implicated, IAGP PMID:25447851
- GATA6 (GATA binding protein 6): marker, IEP PMID:25445407
- GPX3 (glutathione peroxidase 3): implicated, IDA PMID:18664505
- GPX7 (glutathione peroxidase 7): implicated, IDA PMID:18664505
- IGFBP3 (insulin like growth factor binding protein 3): marker, IEP PMID:18006928
- MIR223 (microRNA 223): marker, IEP PMID:23757351
- MKI67 (marker of proliferation Ki-67): marker, IEP PMID:22147251
- MMP1 (matrix metallopeptidase 1): implicated, IAGP PMID:19321798
- MMP12 (matrix metallopeptidase 12): implicated, IAGP PMID:19321798
- MUC2 (mucin 2, oligomeric mucus/gel-forming): marker, IEP PMID:23011828
- PTGES (prostaglandin E synthase): marker via orthology, IEA based on Ptges (Rno)
- PTGS2 (prostaglandin-endoperoxide synthase 2): marker, IEP PMID:12105834; IEP PMID:23011828 | implicated via orthology, IEA based on Ptgs2 (Rno)
- SMO (smoothened, frizzled class receptor): implicated via orthology, IEA based on Smo (Rno)
- VDR (vitamin D receptor): implicated, IAGP PMID:25910066
- VSIG10L (V-set and immunoglobulin domain containing 10 like): implicated via orthology, IEA based on Vsig10l (Mmu)
- ZNF793 (zinc finger protein 793): implicated, IDA PMID:26545406

Associated genes: implicated, IAGP (4):
CTHRC1, ASCC1, MSR1, RAD21
